Relations of Homo sapiens KRT24 in MSigDB transcription factor motif sets, through Pathway Commons

KRT24 has its expression controlled by CEBPA; CRX; HNF4A; PITX2.